# enlarged uterus

Organism: Mus musculus (genes given as human orthologs)
Source: Harmonizome dataset MPO Gene-Phenotype Associations
Set type: phenotype
Association: gene-phenotype associations from phenotyping studies of knockout mice
Measurement: association by various assays depending on phenotype

Genes (20):
- CYP11B2 (cytochrome P450 family 11 subfamily B member 2)
- EPHA1 (EPH receptor A1)
- GHR (growth hormone receptor)
- PGR (progesterone receptor)
- IGF2R (insulin like growth factor 2 receptor)
- ESR1 (estrogen receptor 1)
- PHB2 (prohibitin 2)
- BAX (BCL2 associated X, apoptosis regulator)
- CHST8 (carbohydrate sulfotransferase 8)
- CHST10 (carbohydrate sulfotransferase 10)
- DHX58 (DExH-box helicase 58)
- BRCA1 (BRCA1 DNA repair associated)
- ERRFI1 (ERBB receptor feedback inhibitor 1)
- DRD2 (dopamine receptor D2)
- TIPARP (TCDD inducible poly(ADP-ribose) polymerase)
- FSHR (follicle stimulating hormone receptor)
- LGR4 (leucine rich repeat containing G protein-coupled receptor 4)
- TIMP1 (TIMP metallopeptidase inhibitor 1)
- CABLES1 (Cdk5 and Abl enzyme substrate 1)
- NR5A2 (nuclear receptor subfamily 5 group A member 2)

Link: http://www.informatics.jax.org/searches/Phat.cgi?id=MP:0004906
